Disease: PHGDH deficiency
Species: Homo sapiens
Database: Alliance of Genome Resources disease annotations
Description: A serine deficiency that has material basis in deficiency of phosphoglycerate dehydrogenase which results in a disruption of L-serine biosynthesis.
Identifier: DOID:0050722
Synonyms: PHGDHD; phosphoglycerate dehydrogenase deficiency
Parent terms: is a serine deficiency; is a microcephaly; is a visual epilepsy; is a carbohydrate metabolic disorder; is a Psychomotor Disorders
Evidence codes: IAGP association of genotype and phenotype; IEA electronic annotation

Associated genes (1):
- PHGDH (phosphoglycerate dehydrogenase): implicated via orthology, IEA based on Phgdh (Dme) | implicated, IAGP
